Organism: Homo sapiens
Source: Enrichr library Rummagene signatures
Set type: gene sets mined from supplementary tables of open-access papers
Resource: https://rummagene.com/

Labelled down (50):
ACVR2A C8orf44-SGK3 CDC42BPA CDK10 CDK15 CDK3 CLK1 DUSP12 FAM20B FAN1 FGFR2 INPP5J LATS2 MAP3K11 MAST1 MAST4 MTMR14 MTMR7 NTRK3 PBK PI4K2B PIP4K2B PKMYT1 PLK3 PLPP5
PPP1R16B PPP1R18 PPP1R9B PPP3R2 PPP6R2 PPTC7 PRKD2 PTP4A3 PTPN12 PTPN2 PTPN20 RIOK3 RIPK3 RYK SGK3 SRPK3 STK17B STK38 SYK TAOK3 TNK2 TSSK3 ULK1 WNK2 WNK4

Set: PMC8068315-NIHMS1689264-supplement-3.xlsx-1 NoDrug Down-Gene
Study: PMC8068315
